Organism: Arabidopsis thaliana
Source: Gene Ontology annotations
Aspect: biological process
Evidence codes: IDA direct assay; IEA electronic annotation

Genes annotated directly (2):
- GlcNAc1pUT1 (N-acetylglucosamine-1-phosphate uridylyltransferase 1): acts upstream of or within, IDA PMID:20557289 | involved in, IEA
- GlcNAc1pUT2 (N-acetylglucosamine-1-phosphate uridylyltransferase 2): acts upstream of or within, IDA PMID:20557289 | involved in, IEA

GO term: UDP-N-acetylgalactosamine metabolic process
The chemical reactions and pathways involving UDP-N-acetylgalactosamine, a substance composed of N-acetylgalactosamine, a common structural unit of oligosaccharides, in glycosidic linkage with uridine diphosphate.
Identifier: GO:0019276
Synonyms: UDP-N-acetylgalactosamine metabolism
Parent terms: is a amino sugar metabolic process; is a nucleotide-sugar metabolic process
